# pantothenate kinase activity (GO:0004594)

Organism: Mus musculus
Source: miEAA, GO Annotations indirect mature

microRNAs (7):
mmu-miR-340-5p, mmu-miR-30e-5p, mmu-miR-301b-3p, mmu-miR-19b-3p, mmu-miR-9-5p, mmu-miR-362-5p, mmu-miR-17-5p
